Organism: Homo sapiens
Source: Enrichr library Rummagene transcription factors
Set type: gene sets mined from supplementary tables of open-access papers
Resource: https://rummagene.com/

Genes (11):
C7, CCN4, CPNE8, CRACD, CRISPLD2, ELN, IRAG1, NKX6-1, NXPH2, PHF24, UTS2B

Set: PMC8822763-13293 2022 415 MOESM3 ESM.xlsx-ML MR DEG-Gene Name NR3C2
Study: PMC8822763
